Organism: Homo sapiens
Source: Harmonizome dataset GeneRIF Biological Term Annotations
Set type: biological term
Association: gene-biological term associations from literature-supported statements describing functions of genes
Measurement: association by literature curation

Genes (426):
ABCB1 ABCC2 ABCG5 ABCG8 ACADS ACE ACP1 ADA ADH1C ADRB1 ADRB2 ADRB3 AGT AGTR1 AGTR2 AGXT AKR1B1 ANKK1 APEX1 APOE APOL1 APP AQP4 AR ATM
ATP1B1 ATXN3 AURKA AVPR1A B3GAT1 BAK1 BDNF BGLAP BMAL1 BRCA1 BRCA2 C3 CA9 CALCR CALM1 CASP8 CASQ2 CAT CAV1 CCL2 CCL5 CCN2 CCND1 CCR5 CD14
CD177 CD1E CD207 CD209 CD4 CD47 CD5 CDKL5 CDKN1A CDKN2A CDKN2B CEL CETP CFI CFTR CHAT CHRNA4 CLCN1 CLEC4M CLOCK CNDP1 CNR1 CNR2 COL17A1 COL1A1
COMT CRP CRYBA1 CRYGD CTCFL CTLA4 CTNND2 CXCL8 CYP11B2 CYP17A1 CYP1A1 CYP1A2 CYP1B1 CYP2A6 CYP2B6 CYP2B7P CYP2C19 CYP2C9 CYP2D6 CYP2E1 CYP3A4 CYP3A5 CYP3A7 CYP46A1 DAZ1
DAZ2 DAZ3 DAZ4 DEFB1 DFFB DHFR DISC1 DLX5 DMD DMPK DNASE1 DOK7 DRD2 DRD3 DRD4 DRD5 DTNBP1 DYRK1A ECE1 EDN1 EGF EGFR ENDOG ENPP1 EPHX1
ERBB2 ERCC2 ERCC4 ERCC5 ERVW-1 ESD ESR1 ESR2 EXT1 EZH2 F12 F13A1 F2 F2R F5 F9 FADS2 FANCG FBN1 FCGR2B FCGR3A FCGR3B FEN1 FGA FGB
FGF9 FGFR4 FLI1 FOXA2 FOXP3 FTO FUS FXN G6PD GABRA1 GABRG2 GALC GC GCK GCKR GH1 GLO1 GNB3 GP6 GSTA1 GSTM1 GSTO1 GSTP1 GSTT1 GUCY2D
H19 H6PD HAVCR2 HBB HFE HIF1A HLA-A HLA-B HLA-C HLA-DMA HLA-DQA1 HLA-DQB1 HLA-DRB1 HLA-E HLA-G HMGA2 HMOX1 HOXD13 HP HPSE HSD11B1 HSPA1L HTR2A ICAM1 IDS
IFNA1 IFNG IFNGR1 IGF1 IGF1R IGF2 IGF2R IGFBP1 IGFBP3 IGLC1 IKBKG IL10 IL12B IL12RB2 IL13 IL13RA2 IL18 IL1A IL1B IL1RN IL2 IL4 IL6 IL7R IMPA2
INS IRF1 IRF3 IRGM ITGB3 KCNE3 KCNJ2 KCNN3 KDR KIF1B KIF6 KIR3DL1 KLRK1 KRTAP1-4 KRTAP1-5 LEF1 LGALS1 LIF LIPC LMAN1 LPL LRP5 LTA LTBR LTK
MANBA MAPT MASP1 MBL2 MC1R MC2R MDM2 MGMT MICA MIR135B MIR146A MIR196A2 MIR491 MIR759 MKI67 MMAB MMP1 MMP14 MMP2 MMP7 MMP9 MPZ MTHFD1 MTHFR MTR
MTRR MUC1 MYH7 MYOC NAT2 NCOA3 NEWENTRY NOD2 NOG NOS1 NOS2 NOS3 NQO1 NQO2 NR3C1 NR4A2 NRG1 NUP153 OGG1 OPA3 OPRM1 OTC OXTR P2RX7 P2RY1
P2RY12 PAH PANK2 PCARE PCDHA1 PECAM1 PER1 PEX6 PGM1 PGM3 PGR PHF11 PHOX2B PIN1 PLA2G7 PLAT PLG PMS2 PNPLA3 POLG PON1 POU5F1 PPARA PPARD PPARG
PPARGC1A PPP1R1B PRNP PROC PRSS3 PSMB9 PTPN2 RAD51 RAET1L RASSF1 RELN REST RET RGS2 RHD RNASEL RP1L1 RXRA RYR1 RYR2 SART1 SAT1 SCN3A SCNN1B SELENOF
SERPINA7 SERPINE1 SEZ6L SFTPD SHMT1 SHOX SLC11A1 SLC28A3 SLC40A1 SLC5A7 SLC6A2 SLC6A3 SLC6A4 SLC7A9 SLCO1B1 SMAD7 SNAP25 SOCS1 SOD1 SOD2 SOD3 SOX3 SPRY2 STAT3 STH
SYK TAF1 TAS2R16 TAS2R3 TAS2R38 TERT TF TFAM TFG TGFB1 TGFBI TGFBR1 TH TK1 TLR2 TLR4 TNF TNFRSF11B TNFRSF1A TNFRSF1B TNFSF14 TOMM40 TP53 TP53BP1 TPH1
TPH2 TPO TRDN TSC1 TSC2 TSPY1 TTR TYMS UCHL1 UCP1 UGT1A UGT1A4 UGT2B15 VDR VEGFA VKORC1 VWF WRN WT1 XPA XPC XRCC1 XRCC3 XRCC4 XRCC5
YY1

Set: polymorphic
